Gene set: NSA2
Organism: Saccharomyces cerevisiae
Source: YeastEnrichr library PPI Hubs BioGRID 2018
Set type: interaction partners of the named gene

Genes (63):
- ALB1 (Alb1p)
- ARX1 (putative hydrolase)
- BUD20 (Bud20p)
- CBF5 (pseudouridine synthase CBF5)
- CGR1 (Cgr1p)
- CIC1 (Cic1p)
- CRM1 (exportin CRM1)
- DHH1 (DExD/H-box ATP-dependent RNA helicase DHH1)
- DRS1 (putative ATP-dependent RNA helicase)
- DVL2
- EBP2 (Ebp2p)
- ERB1 (ribosome biogenesis protein ERB1)
- GIS2 (mRNA-binding translational activator GIS2)
- HAP2 (transcription activator HAP2)
- HAS1 (ATP-dependent RNA helicase HAS1)
- HRK1 (putative serine/threonine protein kinase HRK1)
- LOC1 (Loc1p)
- LSG1 (ribosome biogenesis GTPase LSG1)
- LSP1 (lipid-binding protein LSP1)
- MAK21 (RNA-binding ribosome biosynthesis protein MAK21)
- MAK5 (ATP-dependent RNA helicase)
- MMS22 (Mms22p)
- MNL1 (alpha-1,2-mannosidase MNL1)
- MRT4 (ribosome assembly factor MRT4)
- NIP7 (ribosome biosynthesis protein NIP7)
- NOC2 (mRNA-binding ribosome synthesis protein NOC2)
- NOC4 (ribosome biosynthesis protein NOC4)
- NOG1 (putative GTPase NOG1)
- NOG2 (putative GTPase NOG2)
- NOP15 (rRNA-binding ribosome biosynthesis protein NOP15)
- NOP2 (rRNA (cytosine-C5-)-methyltransferase NOP2)
- NOP4 (mRNA-binding ribosome biosynthesis protein NOP4)
- NOP58 (RNA-processing protein NOP58)
- NOP7 (mRNA-binding ribosome synthesis protein NOP7)
- NSA1 (ribosome biosynthesis protein NSA1)
- NSA2 (rRNA-processing protein NSA2)
- NUG1 (RNA-binding GTPase NUG1)
- NUP116 (FG-nucleoporin NUP116)
- PRP43 (DEAH-box ATP-dependent RNA helicase PRP43)
- PUF2 (Puf2p)
- PUF3 (mRNA-binding protein PUF3)
- RIX1 (Rix1p)
- RLP24 (ATPase-activating ribosome biosynthesis protein)
- RLP7 (Rlp7p)
- RPF2 (rRNA-binding ribosome biosynthesis protein RPF2)
- RPL16A (60S ribosomal protein uL13 RPL16A)
- RPL18A (60S ribosomal protein eL18 RPL18A)
- RPL25 (60S ribosomal protein uL23 RPL25)
- RPL3 (60S ribosomal protein uL3 RPL3)
- RPL4B (60S ribosomal protein uL4 RPL4B)
- RPL5 (60S ribosomal protein uL18 RPL5)
- RRP1 (Rrp1p)
- RRP12 (mRNA-binding protein RRP12)
- RRP17 (rRNA-processing protein RRP17)
- RSA4 (Rsa4p)
- SDA1 (Sda1p)
- SPB4 (ATP-dependent RNA helicase SPB4)
- SRO9 (Sro9p)
- SSA1 (Hsp70 family ATPase SSA1)
- SSF1 (rRNA-binding ribosome biosynthesis protein)
- TIF6 (translation initiation factor 6)
- VAM6 (Vam6p)
- YTM1 (Ytm1p)
